Set: hsa-miR-4749-5p
Species: Homo sapiens
Database: Harmonizome dataset TargetScan Predicted Nonconserved microRNA Targets
Link: http://www.targetscan.org/cgi-bin/targetscan/vert_70/targetscan.cgi?mirg=hsa-miR-4749-5p
Set type: microRNA
Association: target gene-microRNA associations predicted using nonconserved miRNA seed sequences
Measurement: association by computational motif search

Genes (199):
CXCR3, OGFOD2, EMID1, EEF2KMT, SAP18, TLE4, SPATA31D3, DIP2A, TSPAN15, ZNF558, SPATA31D4, FOXE1, FOXRED2, EPS8L2, ARL15, GPRC5B, VPS51, ZBED1, GOSR2, GMDS, PITPNM2, GJA1, PLGLB2, CYP2B6, PLGLB1,
DLG4, LYPD3, OTOS, RNF39, ELAC2, ADAP2, WAS, HOXA9, ANKRD52, RAB37, LRATD1, F2R, HPS4, GRAMD2A, CLDN15, SLC7A5, GLIS1, ANKRD13A, PHKA2, CRP, CCND3, SIN3B, PLCB3, FAM53B, ZBED11,
PDGFA, IER5, GRIK3, IQSEC3, PDE7B, SOD3, NXPH4, PRKCA, ACOT11, TRIM31, ABCE1, DACT2, SLFN13, SLC26A9, RAB17, THBD, LRRC61, SYT15, PNKD, CYP21A2, TAPBP, MCRIP1, AJAP1, TMEM158, ACBD4,
COXFA4L2, KIF26A, BEGAIN, GSTM5, GIGYF1, NAT16, CASKIN1, FBXO36, PAX1, PRKCG, LARP4B, ZIC2, SAPCD2, AMBRA1, EXTL1, MYL9, TOR2A, FAM227A, SORCS2, SDCCAG8, TTYH3, MMP14, MAFK, ASXL2, RABL2B,
ZNF70, ARF1, NECTIN1, DPP6, NTNG2, STX1B, STARD3, TMOD3, KALRN, PDE2A, STK35, WBP1L, CAPS, B3GAT1, CBX6, ERO1B, CACTIN, ADCY5, B3GALT5, LDOC1, C1QTNF8, PHC2, RNPEPL1, IGF2, LYRM9,
NTN5, MIA2, HOXC6, SHISA5, WWOX, ADRA2B, SDHC, SHISA7, SEMA4C, NOTCH1, INSL3, CHERP, COL8A2, TMCO1, CLDN16, UBE2NL, HLCS, TGFA, HSF1, ACP2, PLIN4, MELTF, EDDM3A, PPP1R16B, GLO1,
SHE, INPPL1, UBA5, ACSL3, ADGRD1, UBE2L3, CCDC144A, EPB41L4B, SLCO5A1, CUTA, SPMIP8, SLC35E2B, PLOD3, AKAP3, FSTL4, SEMA4D, OLFM2, CIAO1, NCS1, REG3A, SRRM3, CAMK2G, SACK1A, ATXN7L1, PTAFR,
STPG3, YIF1B, C1QL1, ELAVL3, OAS3, FAM78A, PABPC1L2A, ESPN, PFAS, KIF1C, PABPC1L2B, TNN, SLC6A2, PTAR1, GSTM2, SIX3, RRAGA, ALDH6A1, RPTOR, JUP, FEZ1, SLC25A48, MAD2L2, GNB1L
